# Mannose-Binding Protein Deficiency

Organism: Homo sapiens
Source: Harmonizome dataset DisGeNET Gene-Disease Associations
Set type: disease
Association: gene-disease associations curated from genetic association studies
Measurement: genetic association by data aggregation from genome-wide association and other genetic association studies

Genes (22):
FCN2, HACD1, MASP1, SETD2, SERPINB6, PDGFB, CRP, BRD4, IL9, MASP2, TLR4, CXCL1, CXCL2, LNPEP, SORBS1, CAP1, PTGS2, CCL5, PRPF40A, MBL2, C5AR1, NOD2

Link: https://www.disgenet.org/browser/0/1/0/C3280586
